# HM13

Organism: Homo sapiens
Source: Harmonizome dataset Pathway Commons Protein-Protein Interactions
Set type: interacting protein
Association: protein-protein associations from low-throughput or high-throughput protein-protein interaction data
Measurement: association by data aggregation

histocompatibility (minor) 13. The protein encoded by this gene, which localizes to the endoplasmic reticulum, catalyzes intramembrane proteolysis of some signal peptides after they have been cleaved from a preprotein. This activity is required to generate signal sequence-derived human lymphocyte antigen-E epitopes that are recognized by the immune system, and to process hepatitis C virus core protein. The encoded protein is an integral membrane protein with sequence motifs characteristic of the presenilin-type aspartic proteases. Multiple transcript variants encoding several different isoforms have been found for this gene. [provided by RefSeq, Jul 2008] (NCBI Entrez Gene Database, 81502)

Genes (524):
TRAM1, PGAM5, CLPTM1L, COPB1, RAI14, HACD3, TAGLN2, CHCHD6, RCN2, MAIP1, FARSA, PPP2R1B, SNRPF, PIKFYVE, HSP90AA1, NCLN, ACSL3, PTGES2, RTN4, ATP5F1B, SDHA, GOLT1B, TMEM38B, TUBA1C, PPP2R5C,
PABPC1, SDF4, PTRH2, KPNB1, GID8, PSMC6, TBC1D15, RPN2, HADHB, SPAG5, DNAJA4, CLPB, PCNA, OSBPL8, SEC61B, LPGAT1, KIR3DL2, SLC25A12, PARP1, RAB6A, SRSF2, HUWE1, MED8, ERLEC1, CLPX,
NOP58, B3GNT1, XPO1, MTA2, NSDHL, FKBP8, STIP1, EEF1G, TMX1, RPL3, ACTB, TNPO2, CCDC124, EPHX1, TUBB6, MED13, CSE1L, TECR, ATP2A2, TMEM109, HSPA1B, GLUD1, RPS4X, ATP5PO, TXN,
POLR2B, CYP51A1, LTN1, ABHD16A, ASPH, LMAN1, GOLGA2, TTI1, ITM2B, CLPTM1, RAB5B, MED20, RDH11, RAD23A, ACSL4, RPL15, LRRC59, UQCRC1, PDIA2, TUBB3, RNF139, MED16, DNAJC11, PPP2CB, XRCC5,
ITGB2, MED25, YWHAG, UNC45A, TIMM23, RPSA, TMED10, ARFGEF2, SSR1, NDUFAF3, COX17, IARS1, SKP1, SLC37A4, VAPA, UBE2C, NDUFS3, RFC3, KPNA2, IMPDH2, RAB10, TMED2, TOMM70, STAT2, YBX1,
P4HB, DAD1, YME1L1, DNAJA1, ATXN2L, PNKD, RPL13, XPOT, TRBC1, TTC1, RAB11A, MTX1, TNS2, TNPO1, BAX, SDF2L1, HNRNPD, RPLP1, TNPO3, SLC7A5, SV2A, EIF2S1, ATL3, TOMM22, BAG2,
ATP2B4, POLR2A, CERS1, CLN6, IPO8, MMS19, NOMO3, SLC25A4, ATP5PB, CLCC1, PTOV1, TRBV12-3, SEC22B, ALDH3A2, MED23, UQCRC2, BCAP31, WRNIP1, SLC25A13, NDUFA13, MON2, CKAP4, CEPT1, RUVBL1, HAX1,
IRS4, ARL8A, RPS27, MED12, COMT, SCCPDH, USP7, ATP1A1, SRPRB, PRKCSH, TUFM, SLC1A5, HLA-C, RHOC, MED17, YWHAB, LDLR, PCBP1, HSPA8, CCT2, VCP, UNC93B1, CYB5R3, CHI3L2, CNNM3,
RFT1, OS9, ALYREF, FAR1, DNAJA2, ATP5MF, RAB4A, COX5A, CLPP, DYNC1I2, SPTLC1, CAPN1, RPL5, TMEM205, GTF3C3, VAC14, SSR4, ATP5PD, RPL36, SEL1L, TMCO1, RPL27, IMMT, ESYT2, RPL6,
ATP2A3, ESYT1, FASTKD5, NUP93, VAT1, TM9SF4, ATAD3A, TFRC, PIGN, SRP72, AGPS, HEATR1, PSMD2, DYNC1LI2, FAF2, TBK1, SYNGR1, HSD17B12, DHRS7, NDUFS2, RDH13, GTF3C5, LAMP1, RUVBL2, C1QBP,
RAB21, EEF1B2, GPAT4, PRKDC, LETM1, HNRNPK, RPLP2, COPA, ATP5MK, GIGYF1, LMBR1, NGLY1, RPL23, DNAJC7, RPL21, ATP5F1C, MDN1, TARS2, MED26, TMED9, TRAFD1, TUBB4A, SLC25A1, GCN1, FAM162A,
RPL23A, MED29, EIF4A1, SLC25A5, SEC61A1, STT3B, RAB1B, CANX, SCO2, PCBP2, TIMM50, NDUFAF4, DPM1, SLC25A3, MED27, CDK19, AKAP8L, TBCD, NDUFS7, BZW1, PPP2R1A, ACBD3, ATP5MG, MED9, SFXN1,
CIP2A, PTPN1, TM9SF3, CHP1, COXFA4, FANCI, ATXN10, ERGIC3, ARL8B, HECTD1, ELOC, LRPPRC, RAB8A, NDUFA8, ERGIC2, PGRMC2, TMEM33, MED24, ATP5F1D, ATP1B3, MTDH, SMC4, DHRS7B, RPS3A, CCDC85C,
ITGAL, LPCAT1, HSPH1, HNRNPM, AURKB, PYCR2, NPC1, RPS28, SMC3, TUBA1B, KRTCAP2, ELOB, CALM1, PRKAR2A, PDIA3, POLDIP2, TRIM28, YWHAQ, RBBP4, SPTLC2, DDB1, SLC3A2, C3, SPNS1, RPL35,
ALG1, TRIP13, GDPD1, STT3A, RAB7A, RPL29, ERLIN2, CAPRIN1, PGRMC1, VDAC1, STAT3, PHB2, MLF2, RPL7, SLC25A10, RPL18, VIM, RPS6, ATP5F1A, NOMO1, SCAMP3, DDX20, MED14, EMD, NDUFA5,
CAD, SLC16A1, TUBB, SLC25A18, ANKHD1, RAB5C, ZNG1F, FDFT1, RAB14, MED15, MLLT11, CCT5, GANAB, ARCN1, LMAN2, RANBP9, SUCLA2, NUP210, AIFM1, CHAF1B, RPL8, TMEM259, ECPAS, SLC25A11, CDIPT,
RPN1, SLC39A14, ATAD3B, KIR3DL1, RPL4, COPB2, POLR2H, CALR, DHCR7, APMAP, ATR, AFG3L2, RANBP1, NUP205, CHCHD3, NUCLEOLIN, ACSL1, RAB5IF, NAP1L1, UBE3C, CCDC47, DHCR24, BSG, GLMN, RAB2A,
PPT1, CLGN, SUN1, MED13L, STUB1, CCNC, TM9SF2, SSR3, UGGT1, CPT2, SRP68, RPL26, YIPF5, AUP1, DNAJB11, CLTA, TMEM161A, AP1M1, TIMM10, RAD23B, TRAP1, TOR1AIP1, PSMD6, YWHAZ, YWHAE,
RPL19, LYPLAL1, NIPSNAP1, CSTF1, ZMPSTE24, SYNJ2BP, HSPA6, HSPD1, DYNC1H1, PCYOX1, MARS1, NLRX1, IRAK1, HSPBP1, RPL14, SERBP1, SLC25A6, HNRNPDL, VAMP3, CYB5B, STING1, ATP5PF, VDAC2, GNB3, PHGDH,
DYNC1LI1, GNPAT, M6PR, DDOST, ACOT8, SURF4, SCFD1, STOML2, EEF2, RPL12, FAM186B, UBC, KLHDC2, UFL1, ABCC1, CTSD, COX6C, MED4, CCT7, RPL22, PHB1, SGPL1, COX4I1, MAD2L1, FANCD2,
MBOAT7, TUBB2A, ARFGEF1, FLOT1, MESD, TUBB4B, ST13, RNF5, PPP6C, EPRS1, XPO5, SACM1L, RPS14, DNAJB12, HADHA, HSP90AB1, RPL17, IPO7, YIPF3, SDF2, ABHD12, SMC1A, SEH1L, MOGS

Link: http://www.ncbi.nlm.nih.gov/gene/81502
